# absent segment of posterior cerebral artery

Organism: Mus musculus
Source: Mouse Genome Informatics, Mammalian Phenotype annotations of single-gene genotypes

absence of a portion of one of a pair of blood vessels that supplies oxygenated blood to the posterior aspect of the brain

Genes whose perturbation gives this phenotype (29):
- Atg16l1 (autophagy related 16 like 1): Atg16l1<tm1a(EUCOMM)Wtsi>/Atg16l1<tm1a(EUCOMM)Wtsi>
- Rala (Ras like proto-oncogene A): Rala<tm1a(EUCOMM)Wtsi>/Rala<tm1a(EUCOMM)Wtsi>
- Flvcr2 (feline leukemia virus subgroup C cellular receptor 2): Flvcr2<tm1a(EUCOMM)Hmgu>/Flvcr2<tm1a(EUCOMM)Hmgu>
- Auts2 (autism susceptibility candidate 2): Auts2<em1(IMPC)Wtsi>/Auts2<em1(IMPC)Wtsi>
- Setd5 (SET domain containing 5): Setd5<tm1a(EUCOMM)Wtsi>/Setd5<+>
- Trappc9 (trafficking protein particle complex 9): Trappc9<tm1a(EUCOMM)Wtsi>/Trappc9<tm1a(EUCOMM)Wtsi>
- Smg9 (SMG9 nonsense mediated mRNA decay factor): Smg9<tm1b(EUCOMM)Wtsi>/Smg9<tm1b(EUCOMM)Wtsi>
- Ltap1 (lipid transport auxiliary protein 1): 4933434E20Rik<tm1a(EUCOMM)Wtsi>/4933434E20Rik<tm1a(EUCOMM)Wtsi>
- Adcy9 (adenylate cyclase 9): Adcy9<tm1b(EUCOMM)Wtsi>/Adcy9<tm1b(EUCOMM)Wtsi>
- Mybphl (myosin binding protein H-like): Mybphl<tm1b(KOMP)Wtsi>/Mybphl<tm1b(KOMP)Wtsi>
- Unk (unkempt family zinc finger): Unk<tm1a(KOMP)Wtsi>/Unk<tm1a(KOMP)Wtsi>
- Pierce1 (piercer of microtubule wall 1): Pierce1<tm2b(EUCOMM)Wtsi>/Pierce1<tm2b(EUCOMM)Wtsi>
- Gm5544 (predicted gene 5544): Gm5544<tm1a(KOMP)Wtsi>/Gm5544<tm1a(KOMP)Wtsi>
- Sh3pxd2a (SH3 and PX domains 2A): Sh3pxd2a<tm1b(EUCOMM)Wtsi>/Sh3pxd2a<tm1b(EUCOMM)Wtsi>
- Tulp4 (TUB like protein 4): Tulp4<tm1a(KOMP)Wtsi>/Tulp4<tm1a(KOMP)Wtsi> PMID:38115643
- Cyp11a1 (cytochrome P450, family 11, subfamily a, polypeptide 1): Cyp11a1<tm1b(EUCOMM)Hmgu>/Cyp11a1<tm1b(EUCOMM)Hmgu>
- Pdzk1 (PDZ domain containing 1): Pdzk1<tm2b(EUCOMM)Wtsi>/Pdzk1<tm2b(EUCOMM)Wtsi>
- Trim45 (tripartite motif-containing 45): Trim45<tm1a(KOMP)Wtsi>/Trim45<tm1a(KOMP)Wtsi>
- Prmt7 (protein arginine N-methyltransferase 7): Prmt7<tm1a(EUCOMM)Wtsi>/Prmt7<tm1a(EUCOMM)Wtsi>
- Prrc2b (proline-rich coiled-coil 2B): Prrc2b<tm1a(EUCOMM)Wtsi>/Prrc2b<tm1a(EUCOMM)Wtsi>
- 1700067K01Rik (RIKEN cDNA 1700067K01 gene): 1700067K01Rik<tm2a(KOMP)Wtsi>/1700067K01Rik<tm2a(KOMP)Wtsi>
- H13 (histocompatibility 13): H13<tm1b(KOMP)Wtsi>/H13<tm1b(KOMP)Wtsi>
- Pth1r (parathyroid hormone 1 receptor): Pth1r<tm1a(EUCOMM)Hmgu>/Pth1r<tm1a(EUCOMM)Hmgu>
- Nsun2 (NOL1/NOP2/Sun domain family member 2): Nsun2<tm1a(EUCOMM)Wtsi>/Nsun2<tm1a(EUCOMM)Wtsi>
- B9d2 (B9 protein domain 2): B9d2<tm1a(EUCOMM)Wtsi>/B9d2<tm1a(EUCOMM)Wtsi>
- Crim1 (cysteine rich transmembrane BMP regulator 1): Crim1<em1(IMPC)Wtsi>/Crim1<em1(IMPC)Wtsi>
- Rpgrip1l (Rpgrip1-like): Rpgrip1l<tm1a(EUCOMM)Wtsi>/Rpgrip1l<tm1a(EUCOMM)Wtsi>
- Psph (phosphoserine phosphatase): Psph<tm1a(EUCOMM)Hmgu>/Psph<tm1a(EUCOMM)Hmgu>
- Cmip (c-Maf inducing protein): Cmip<tm1a(EUCOMM)Wtsi>/Cmip<tm1a(EUCOMM)Wtsi>

Identifier: MP:0013840
Synonyms: absent posterior cerebral artery segment
Parent terms: is a abnormal posterior cerebral artery morphology
